# positive regulation of protein-containing complex assembly

Organism: Homo sapiens
Source: Gene Ontology annotations
Aspect: biological process
Evidence codes: IDA direct assay; IEA electronic annotation; IMP mutant phenotype; ISS sequence or structural similarity; TAS traceable author statement

Any process that activates or increases the frequency, rate or extent of protein complex assembly.

Genes annotated directly (45):
- AJUBA (ajuba LIM protein): acts upstream of or within, IDA PMID:15870274
- BAK1 (BCL2 antagonist/killer 1): involved in, IDA PMID:9111042
- BAX (BCL2 associated X, apoptosis regulator): involved in, IDA (has input SH3GLB1; regulates identical protein binding) PMID:19805544; IDA PMID:9111042
- BBC3 (BCL2 binding component 3): involved in, IDA (has output Bcl-2 family protein complex) PMID:21041309
- BCL2L11 (BCL2 like 11): involved in, IMP (has input BAX complex) PMID:19767770; IDA (has output Bcl-2 family protein complex) PMID:21041309
- BID (BH3 interacting domain death agonist): involved in, IDA (has input BAX complex) PMID:19074440; IDA (has output Bcl-2 family protein complex) PMID:21041309; IEA
- BIK (BCL2 interacting killer): involved in, IDA (has output Bcl-2 family protein complex) PMID:21041309
- BMF (Bcl2 modifying factor): involved in, ISS (has output Bcl-2 family protein complex)
- BRK1 (BRICK1 subunit of SCAR/WAVE actin nucleating complex): involved in, IMP (has input SCAR complex) PMID:18560548
- CDC42EP2 (CDC42 effector protein 2): involved in, TAS PMID:11584266
- CDH5 (cadherin 5): involved in, IMP (has input ACVR1; has input BMPR2) PMID:26598555
- CLEC7A (C-type lectin domain containing 7A): involved in, IMP PMID:22267217
- CLU (clusterin): involved in, IDA (happens during protein-containing complex disassembly; causally upstream of amyloid fibril formation; has output ComplexPortal:CPX-1180; has input APP) PMID:22179788
- CRBN (cereblon): involved in, IEA
- DAB2IP (DAB2 interacting protein): involved in, IDA (has input ERN2; has input ERN1) PMID:18281285
- FNIP1 (folliculin interacting protein 1): involved in, IDA (has input FLCN; has input GABARAP) PMID:25126726
- FNIP2 (folliculin interacting protein 2): involved in, IDA (has input FLCN; has input GABARAP) PMID:25126726
- GNL3L (G protein nucleolar 3 like): involved in, IMP (has input TERF1) PMID:19487455
- GSK3B (glycogen synthase kinase 3 beta): involved in, IDA PMID:8638126
- HRK (harakiri, BCL2 interacting protein): involved in, IDA (has output Bcl-2 family protein complex) PMID:21041309
- ICE1 (interactor of little elongation complex ELL subunit 1): involved in, IMP PMID:23932780
- LGALS3 (galectin 3): involved in, IDA (has input PTPRT) PMID:24846175
- MMP1 (matrix metallopeptidase 1): involved in, IDA (has input SNCA) PMID:19022250
- MMP3 (matrix metallopeptidase 3): involved in, IDA (has input SNCA) PMID:19022250
- MPP7 (MAGUK p55 scaffold protein 7): involved in, TAS PMID:14719143; IDA PMID:17237226
- NRG1 (neuregulin 1): involved in, IDA PMID:10559227; TAS PMID:16412517
- PARK7 (Parkinsonism associated deglycase): involved in, IDA (has input RACK1) PMID:24947010
- RACK1 (receptor for activated C kinase 1): involved in, IDA (has input BAX complex) PMID:20541605
- RHOC (ras homolog family member C): involved in, ISS; IEA
- SH3GLB1 (SH3 domain containing GRB2 like, endophilin B1): involved in, IDA (has input BAX complex) PMID:19074440
- SLF1 (SMC5/6 complex localization factor 1): involved in, IMP PMID:25931565
- SLF2 (SMC5/6 complex localization factor 2): involved in, IMP PMID:25931565
- SPIDR (scaffold protein involved in DNA repair): involved in, IDA PMID:23509288
- SUMO1 (small ubiquitin like modifier 1): involved in, IDA PMID:18579533
- SYK (spleen associated tyrosine kinase): involved in, IMP PMID:22267217
- TAL1 (TAL bHLH transcription factor 1, erythroid differentiation factor): involved in, IDA PMID:20855495
- TFRC (transferrin receptor): involved in, IMP (occurs in epithelial cell) PMID:23016877
- TGFB1 (transforming growth factor beta 1): involved in, IDA (has input HYAL2; has input WWOX) PMID:19366691
- TIRAP (TIR domain containing adaptor protein): involved in, IDA PMID:12062447
- TNF (tumor necrosis factor): involved in, IDA PMID:12813029
- TPPP (tubulin polymerization promoting protein): involved in, ISS
- TRABD2A (TraB domain containing 2A): involved in, ISS (has input WNT3A; part of negative regulation of Wnt signaling pathway) PMID:22726442
- TRABD2B (TraB domain containing 2B): involved in, IDA (has input WNT3A; part of negative regulation of Wnt signaling pathway) PMID:22726442
- VCP (valosin containing protein): involved in, IDA PMID:18775313
- VEGFA (vascular endothelial growth factor A): involved in, IDA PMID:19033661

Further genes annotated to more specific terms (145):
ABCA1, ABCA3, ADCY7, AKAP9, ALOX15, AMBRA1, ANKRD53, ARF6, ARL2, ATM, ATR, BAG4, BAIAP2, BAIAP2L1, BAIAP2L2, BIN1, BRCC3, BTK, C15orf62, CAND1, CARMIL1, CARMIL2, CASP1, CASR, CAV3,
CCL11, CCL21, CCL24, CCL26, CCR7, CD36, CDC42EP1, CDC42EP3, CDC42EP4, CDC42EP5, CDH17, CDK5R1, CDK5RAP2, CKAP5, CLASP1, CLIP1, CRACD, CREB1, CSF2, CSF3, CTTN, CXCL13, DCTN1, DDX3X, DHX33,
DRG1, EIF4G1, EVL, FCHSD1, FCHSD2, FER, FERMT1, FERMT2, FES, FSCN1, GBP2, GBP5, GIT1, GNAS, HCK, HDAC6, HIP1R, HSP90AA1, HSPA1A, HSPA1B, IL5, ISG15, KCNK6, LATS1, LATS2,
LMOD1, LMOD2, MAP1B, MAPK8, MAPRE1, MAPT, MARCHF5, MARK4, MAVS, MECP2, MED25, MYD88, NAV3, NCK1, NCK2, NCKAP1, NCKAP1L, NEK7, NUMA1, OCLN, OR6A2, P2RX7, P2RY12, PAK1, PDE4DIP,
PFN1, PFN2, PIEZO1, PINK1, PLCG2, PLEK, PPP2CA, PRKCE, PRKD1, PSMC6, PSRC1, PTK2B, PTPN22, PYCARD, RAP1B, RASIP1, RPS3, SKA1, SKAP1, SLAIN1, SLAIN2, SNCA, SNX9, SRC, STMP1,
STUB1, STXBP1, SUB1, TENM1, TERF1, TLR4, TLR6, TLR9, TOGARAM1, TP53, TPPP2, TPPP3, TRIM65, TTBK1, UNC13B, USP50, VASP, WASHC2C, ZDHHC1, ZDHHC5

Identifier: GO:0031334
Synonyms: up regulation of protein complex assembly; up-regulation of protein complex assembly; upregulation of protein complex assembly
Parent terms: is a regulation of protein-containing complex assembly; is a positive regulation of cellular component biogenesis; is a positive regulation of cellular component organization
Regulates: positively regulates protein-containing complex assembly
Child terms with annotated genes: positive regulation of synaptic vesicle priming (2); positive regulation of protein polymerization (80); positive regulation of protein oligomerization (4); positive regulation of integrin activation (11); positive regulation of SNARE complex assembly (1); positive regulation of RNA polymerase II transcription preinitiation complex assembly (5); positive regulation of podosome assembly (4); positive regulation of chaperone-mediated protein complex assembly (1); positive regulation of high-density lipoprotein particle assembly (1); positive regulation of AIM2 inflammasome complex assembly (2); positive regulation of NLRP3 inflammasome complex assembly (32); positive regulation of shelterin complex assembly (1); positive regulation of telomerase catalytic core complex assembly (2); positive regulation of clathrin coat assembly (1); positive regulation of eukaryotic translation initiation factor 4F complex assembly (1); positive regulation of mediator complex assembly (1)
